Organism: Homo sapiens
Source: Enrichr library Rummagene transcription factors
Set type: gene sets mined from supplementary tables of open-access papers
Resource: https://rummagene.com/

Genes (21):
- SMPD1 (sphingomyelin phosphodiesterase 1)
- CAVIN3 (caveolae associated protein 3)
- RRM1 (ribonucleotide reductase catalytic subunit M1)
- TAF10 (TATA-box binding protein associated factor 10)
- TRIM68 (tripartite motif containing 68)
- TRIM21 (tripartite motif containing 21)
- ARFIP2 (ARF interacting protein 2)
- TRIM34 (tripartite motif containing 34)
- RRP8 (ribosomal RNA processing 8)
- TIMM10B (translocase of inner mitochondrial membrane 10B)
- ART1 (ADP-ribosyltransferase 1)
- RHOG (ras homolog family member G)
- ILK (integrin linked kinase)
- CCKBR (cholecystokinin B receptor)
- OR51E2 (olfactory receptor family 51 subfamily E member 2)
- TRIM3 (tripartite motif containing 3)
- OR51E1 (olfactory receptor family 51 subfamily E member 1)
- STIM1 (stromal interaction molecule 1)
- CHRNA10 (cholinergic receptor nicotinic alpha 10 subunit)
- NUP98 (nucleoporin 98 and 96 precursor)
- HBE1 (hemoglobin subunit epsilon 1)

Gene list: PMC2742312-1479-7364-3-3-221-S3.PDF-222-ZNF195 ZNF195
Study: PMC2742312
